GO term: dGDP biosynthetic process
Species: Mus musculus
Database: Gene Ontology annotations
Description: The chemical reactions and pathways resulting in the formation of dGDP, deoxyguanosine diphosphate, (2'-deoxyguanosine 5'-diphosphate).
Identifier: GO:0006185
Synonyms: dGDP anabolism; dGDP biosynthesis; dGDP formation; dGDP synthesis
Parent terms: is a purine deoxyribonucleotide biosynthetic process; is a purine deoxyribonucleoside diphosphate biosynthetic process; is a deoxyribonucleoside diphosphate biosynthetic process; is a dGDP metabolic process
Aspect: biological process
Evidence codes: ISO sequence orthology

Genes annotated directly (1):
- Guk1 (guanylate kinase 1): involved in, ISO
